prostanoid biosynthetic process
Sus scrofa, Gene Ontology annotations

The chemical reactions and pathways resulting in the formation of prostanoids, any compound based on or derived from the prostanoate structure.

Identifier: GO:0046457
Synonyms: prostanoid anabolism; prostanoid biosynthesis; prostanoid formation; prostanoid synthesis
Parent terms: is a unsaturated fatty acid biosynthetic process; is a prostanoid metabolic process; is a icosanoid biosynthetic process
Child terms with annotated genes: prostaglandin biosynthetic process (13)
Aspect: biological process
Evidence codes: IEA electronic annotation

Genes annotated directly: involved in, IEA (4):
- TBXAS1 (thromboxane A synthase 1)
- PTGES2 (prostaglandin E synthase 2)
- PTGS2 (prostaglandin-endoperoxide synthase 2)
- PTGS1 (prostaglandin-endoperoxide synthase 1)

Further genes annotated to more specific terms (9):
- MIF (macrophage migration inhibitory factor)
- PTGES3 (prostaglandin E synthase 3)
- CTHRC1 (collagen triple helix repeat containing 1)
- PRXL2B (peroxiredoxin like 2B)
- CD74 (CD74 molecule)
- PNPLA8 (patatin like phospholipase domain containing 8)
- PTGDS (prostaglandin D2 synthase)
- BDKRB1 (bradykinin receptor B1)
- PTGIS (prostaglandin I2 synthase)
